Set: CBL
Species: Homo sapiens
Database: Harmonizome dataset Pathway Commons Protein-Protein Interactions
Description: Cbl proto-oncogene, E3 ubiquitin protein ligase. This gene is a proto-oncogene that encodes a RING finger E3 ubiquitin ligase. The encoded protein is one of the enzymes required for targeting substrates for degradation by the proteasome. This protein mediates the transfer of ubiquitin from ubiquitin conjugating enzymes (E2) to specific substrates. This protein also contains an N-terminal phosphotyrosine binding domain that allows it to interact with numerous tyrosine-phosphorylated substrates and target them for proteasome degradation. As such it functions as a negative regulator of many signal transduction pathways. This gene has been found to be mutated or translocated in many cancers including acute myeloid leukaemia. Mutations in this gene are also the cause of Noonan syndrome-like disorder. [provided by RefSeq, Mar 2012] (NCBI Entrez Gene Database, 867)
Link: http://www.ncbi.nlm.nih.gov/gene/867
Set type: interacting protein
Association: protein-protein associations from low-throughput or high-throughput protein-protein interaction data
Measurement: association by data aggregation

Genes (1059):
AARS1, ABCE1, ABI1, ABL1, ABL2, ABLIM1, ABRAXAS2, ACACA, ACAT1, ACO2, ACP1, ACSM3, ACTA1, ACTA2, ACTB, ACTC1, ACTG1, ACTG2, ACTN1, ACTN2, ACTN3, ACTN4, ACTR2, ACTR3, ADAMTSL4,
AFDN, AGAP3, AGER, AGO1, AGO2, AIMP2, AK2, AKR7A2, ALDH18A1, ALDOA, ALYREF, AMPD2, ANKHD1, ANKRD17, ANKRD18A, ANP32B, ANXA1, AP2A1, AP2A2, AP2B1, AP2M1, AP2S1, APOE, APRT, ARAF,
ARAP1, ARCN1, ARF5, ARHGAP12, ARHGAP20, ARHGEF2, ARHGEF7, ARL2, ARPC3, ASAP1, ASAP2, ASAP3, ATAD3A, ATP2A2, ATP5F1A, ATP5F1B, ATP5F1C, ATP5ME, ATXN10, ATXN2L, AXL, BABAM2, BAD, BAG1, BAIAP2,
BANK1, BCAR1, BCAR3, BCR, BLK, BLNK, BLTP3B, BLVRB, BMP2K, BOLA2, BRAF, BTK, BUB3, BYSL, CACNA1S, CACYBP, CAD, CALM1, CAMKK1, CAPN1, CAPNS1, CAPRIN1, CAPZA1, CAPZB, CASS4,
CAV1, CBLB, CBLIF, CBX3, CCAR1, CCDC6, CCT2, CCT3, CCT4, CCT5, CCT6A, CCT7, CCT8, CD19, CD247, CD2AP, CD33, CD38, CD3D, CD3E, CD3G, CD4, CD40, CD5, CD79A,
CD79B, CDC25C, CDC37, CDC42, CDC42EP1, CDCP1, CDK1, CDK16, CDK17, CDK18, CDKL2, CEP170, CEP170B, CEP250, CFL1, CFTR, CHCHD3, CHD4, CHMP2A, CHMP4B, CIRBP, CKAP4, CLASP1, CLASP2, CLIC1,
CLPX, CLTA, CLTC, CNBP, CNOT1, COASY, COPA, CORO1C, CPSF7, CRK, CRKL, CRTC2, CRTC3, CSE1L, CSF1, CSF1R, CSK, CSNK1A1, CSNK2B, CSRP1, CTNNA1, CTNNB1, CTNND1, CTSD, CTSH,
CTTN, CUBN, CYCS, CYFIP2, CYLD, DAPP1, DARS1, DAZAP1, DBN1, DBNL, DDOST, DDX1, DDX17, DDX18, DDX21, DDX39B, DDX3X, DDX42, DDX5, DDX6, DECR1, DENND1A, DENND4A, DENND4C, DES,
DHX15, DHX16, DHX30, DIAPH1, DMTN, DNAJA1, DNAJA2, DNAJA3, DNAJC7, DNM1, DNM2, DNM3, DNMT1, DOCK11, DOCK4, DOCK5, DRG1, DYNC1H1, EBNA1BP2, EDC3, EDC4, EEF1A1, EEF1B2, EEF1D, EEF2,
EFNA1, EFNB1, EFTUD2, EGF, EGFR, EIF2B3, EIF2S1, EIF3A, EIF3C, EIF3D, EIF3E, EIF3I, EIF3K, EIF3L, EIF4A3, EIF4E, EIF4E2, EIF4G1, EIF4G2, EIF4H, EIF5B, ELAVL1, ELMO2, ELP1, EMD,
EPB41L3, EPHA1, EPHA2, EPHA3, EPHA4, EPHA8, EPHB1, EPHB4, EPHB6, EPN1, EPO, EPOR, EPRS1, EPS15, EPS15L1, ERBB2, ERBB3, ERBB4, ERLIN1, ERRFI1, ESD, ESYT1, ETF1, EXO1, F2RL1,
FARSB, FASN, FASTKD4, FAU, FBL, FCER1A, FCER1G, FCGR1A, FCGR2A, FERMT3, FGD6, FGFR2, FGR, FHL2, FKBP4, FLNA, FLNB, FLNC, FLOT1, FLT1, FLT3, FNBP1, FOXO3, FRS2, FSCN1,
FUBP1, FUBP3, FUS, FYB1, FYN, G3BP1, GAB1, GAB2, GALK1, GANAB, GAPDH, GAPVD1, GAREM1, GAREM2, GARRE1, GART, GBA1, GCN1, GIGYF1, GIGYF2, GIT1, GLRX3, GMPS, GNAI3, GNB1L,
GOLGA7, GP1BB, GRAP2, GRB2, GRIP1, GSTK1, GSTP1, GTF2B, H1-0, H1-10, H1-2, H1-3, H1-4, H1-6, H2AC13, H2AX, H2BC13, H2BC5, H2BC7, H3-4, H4C6, HACD3, HADHA, HBA2, HBE1,
HBG1, HBG2, HBZ, HCK, HDAC4, HDAC5, HDAC7, HEATR1, HGF, HGS, HIP1, HIP1R, HK2, HLA-DRA, HLA-DRB1, HMGA1, HMGB2, HNRNPA0, HNRNPA1, HNRNPA2B1, HNRNPA3, HNRNPAB, HNRNPC, HNRNPD, HNRNPDL,
HNRNPF, HNRNPH1, HNRNPH3, HNRNPK, HNRNPL, HNRNPM, HNRNPR, HNRNPU, HP1BP3, HRAS, HSD17B10, HSP90AA1, HSP90AB1, HSPA1B, HSPA1L, HSPA4, HSPA5, HSPA6, HSPA8, HSPA9, HSPB1, HSPD1, HSPE1, HSPG2, HTR2A,
HUNK, IARS1, IFNG, IFNGR1, IGF1R, IGF2BP1, IGF2BP2, IGF2R, IGHD, IGHE, IGHG1, IGHM, IGKC, IGKV1-5, IGKV4-1, IGLC1, IGLC2, IGLC3, IGLC6, IL2RG, IL4, IL4R, IL7R, ILF2, IMMT,
INPP5D, INPPL1, INS, INSR, IPO5, IPO7, IQGAP1, IRF1, IRF8, IRS1, IRS2, IRS4, IST1, ITCH, ITGA4, ITGA5, ITGAV, ITK, ITPR1, ITPR2, ITPR3, ITSN1, ITSN2, JAK1, JAK2,
JAK3, KDR, KHDRBS1, KHSRP, KIAA0930, KIAA1671, KIDINS220, KIF1B, KIF1C, KIF2C, KIRREL1, KIT, KLC2, KLC4, KPNA2, KPNB1, KRT1, KRT10, KRT14, KRT16, KRT17, KRT18, KRT19, KRT2, KRT3,
KRT33A, KRT36, KRT5, KRT6A, KRT6B, KRT6C, KRT79, KRT8, KRT84, KRT9, KSR1, LARP1, LARS1, LAT, LAT2, LCK, LCP2, LDHA, LGALS1, LIMA1, LMNA, LMNB1, LMO7, LONP1, LOX,
LRIG1, LRPPRC, LRRC59, LRRK1, LSM3, LTK, LUZP1, LYN, LYPLA1, LYPLA2, MACF1, MACROD1, MACROH2A1, MAP2K1, MAP2K2, MAP3K11, MAP3K2, MAP4, MAP4K3, MAP4K5, MAPK1, MAPK14, MAPK8, MAPRE1, MARK1,
MARK2, MARK3, MARS1, MAST2, MATR3, MBNL1, MCCC2, MCM2, MCM4, MCM5, MCM7, MDN1, MEMO1, MET, MIF, MRPL19, MRPL43, MRPS23, MRTO4, MS4A2, MST1R, MTHFD1, MTMR12, MTREX, MYBBP1A,
MYCBP, MYH10, MYH11, MYH13, MYH2, MYH3, MYH7, MYH9, MYL12A, MYL3, MYL6, MYLK2, MYO18A, MYO1C, MYO1D, MYOF, NAA15, NAA38, NACA, NADK, NAPA, NAV1, NCK1, NCK2, NCKAP1,
NCKIPSD, NDUFA2, NDUFS1, NDUFS3, NEDD8, NELFA, NELFB, NF1, NISCH, NONO, NOP56, NOTCH1, NOTCH3, NPM1, NQO1, NSUN2, NTPCR, NTRK1, NUCLEOLIN, NUDC, NUDT21, NUP155, NUP188, NUP210, NUP214,
NUP93, ODR4, OSTF1, PABPC1, PABPC4, PAFAH1B3, PAICS, PAK4, PARP1, PARP8, PCBP1, PCBP2, PCCB, PCM1, PCMT1, PDCD10, PDCD6, PDCD6IP, PDGFRA, PDGFRB, PDHA1, PES1, PEX19, PFDN2, PFKFB2,
PFKL, PFKP, PFN1, PGAM5, PHB1, PHB2, PHF5A, PHGDH, PHLDB2, PI4KA, PI4KB, PICALM, PIK3AP1, PIK3C2A, PIK3C2B, PIK3CA, PIK3CB, PIK3CD, PIK3R1, PIK3R2, PIK3R3, PIN1, PKP2, PLCG1, PLCG2,
PLEC, PLEKHA5, PLEKHA7, PMVK, PNP, POP1, PPA1, PPFIA1, PPFIBP1, PPIA, PPID, PPIH, PPIL1, PPM1B, PPM1H, PPP1CA, PPP1CB, PPP1CC, PPP1R9B, PPP2R1A, PPP2R5D, PPP5C, PPT1, PRDX1, PRDX2,
PRDX6, PRKCA, PRKCD, PRKCQ, PRKDC, PRMT1, PRMT5, PRPF3, PRPF8, PRPSAP2, PRRC2C, PSMA1, PSMA4, PSMA7, PSMB1, PSMB2, PSMC5, PSMC6, PSMD11, PSMD12, PSMD13, PSMD2, PSMD3, PSMD9, PSME3,
PSTPIP2, PTBP1, PTEN, PTGES3, PTK2, PTK2B, PTPN11, PTPN12, PTPN13, PTPN14, PTPN18, PTPN22, PTPN23, PTPN6, PTPRA, PTPRB, PTPRC, PTPRG, PTPRJ, PTPRK, PTPRO, PUM1, PXN, PYCR1, QARS,
QKI, R3HDM1, R3HDM2, RAB10, RAB11FIP1, RAB11FIP2, RAB35, RAC1, RAC2, RACK1, RADIL, RAF1, RALGPS2, RALY, RAN, RANBP1, RAP1A, RAP1B, RAP2B, RAPGEF1, RAPGEF6, RARS1, RASAL2, RAVER1, RBBP6,
RBM14, RBM3, RBM4, RBMX, RCC1, RCC2, REEP4, REPS1, RET, RFC4, RHOQ, RICTOR, RPA1, RPL10, RPL10A, RPL11, RPL12, RPL13, RPL13A, RPL15, RPL17, RPL18, RPL18A, RPL19, RPL21,
RPL22, RPL23, RPL23A, RPL26, RPL3, RPL30, RPL31, RPL32, RPL35, RPL38, RPL4, RPL5, RPL6, RPL7, RPL7A, RPLP0, RPN1, RPS11, RPS13, RPS14, RPS15A, RPS18, RPS19, RPS2, RPS20,
RPS21, RPS23, RPS24, RPS26, RPS27, RPS27A, RPS28, RPS3, RPS3A, RPS4X, RPS5, RPS6, RPS7, RPS9, RPSA, RSL1D1, RTKN, RUVBL2, S100A11, S100A7, S100A8, SACK1B, SAMD4A, SAMD4B, SAR1B,
SARS1, SART3, SCAP, SCN5A, SCRIB, SDCBP, SDHA, SDHB, SEC16A, SEC24C, SEC31A, SEMG1, SEMG2, SEPTIN7, SF1, SF3B3, SFN, SFPQ, SGTA, SH2B2, SH2D5, SH3BP2, SH3GL2, SH3GL3, SH3KBP1,
SH3PXD2A, SH3PXD2B, SH3RF1, SH3RF3, SHC1, SHKBP1, SHROOM3, SIPA1L3, SIRPA, SKAP2, SLA, SLA2, SLAIN2, SLC25A13, SLC25A3, SLC25A5, SLC25A6, SLC2A1, SLC3A2, SLIRP, SMAD3, SMARCA4, SMARCA5, SMCHD1, SND1,
SNRNP200, SNRNP70, SNRPD1, SNRPD2, SNRPD3, SNRPF, SNX18, SNX3, SORBS1, SORBS2, SORBS3, SOS1, SOS2, SPINDOC, SPRED2, SPRY1, SPRY2, SPRY4, SPTA1, SPTAN1, SPTBN1, SRC, SRGAP2, SRI, SRM,
SRP14, SRP9, SRSF1, SRSF6, SRSF9, SSRP1, STAM, STAMBP, STAP2, STAT3, STAT5A, STAT5B, STIP1, STK3, STMN1, STOM, STON2, STS, SUMO1, SYK, SYNCRIP, SYNJ1, SYNM, TAB1, TAGLN2,
TANC2, TARDBP, TARS1, TBC1D1, TBC1D15, TBC1D22A, TBC1D22B, TBC1D4, TBC1D5, TCERG1, TCN1, TCN2, TCP1, TEC, TEK, TFAM, TFG, TGFBR2, TGIF2LY, TIAL1, TMPO, TNFRSF10A, TNFRSF10B, TNFRSF11A, TNFRSF1A,
TNK2, TNPO1, TNS4, TOMM34, TOP1, TOP2A, TP53, TP53BP2, TPD52L1, TPM1, TPR, TRAF4, TRAF6, TRAP1, TRIM21, TRIM29, TRIM32, TRIM8, TRPV1, TSC2, TSG101, TTBK2, TTC28, TTC9C, TTLL12,
TTN, TTYH2, TUBA1A, TUBA1C, TUBB, TUBB2A, TUBB4B, TUBB6, TUFM, TXN, TYK2, TYMS, U2AF2, UBAP2L, UBASH3A, UBASH3B, UBB, UBC, UBE2D1, UBE2D2, UBE2D3, UBE2G1, UBE2G2, UBE2L3, UBE2M,
UBE2NL, UBE4B, UBL5, UBR4, UCK2, UPF1, USP21, USP42, USP54, USP8, USP9X, USP9Y, UTP18, VAMP8, VAPA, VARS1, VASP, VAV1, VAV2, VAV3, VCAM1, VCL, VCP, VDAC1, VDAC2,
VIM, VIPAS39, VPS33B, VPS35, VTA1, WAS, WASL, WDR36, WDR44, WDR6, WDR77, WIPF1, WIPF2, WIPF3, WNK1, XPO1, XPO5, XPOT, XRCC5, XRCC6, YARS1, YBX1, YES1, YTHDF2, YWHAB,
YWHAE, YWHAG, YWHAH, YWHAQ, YWHAZ, ZAP70, ZCCHC8, ZFP36L2, ZYX
